Organism: Homo sapiens
Source: GeneSigDB
Tissue: Leukemia
Study organism: Human
Platform: affy_HG-U95Av2
Source paper: PMID 12738660, TableS21

Genes (123):
- AZU1 (azurocidin 1)
- ADAM17 (ADAM metallopeptidase domain 17)
- PIK3R3 (phosphoinositide-3-kinase regulatory subunit 3)
- GTF2IRD2B (GTF2I repeat domain containing 2B)
- ADNP (activity dependent neuroprotector homeobox)
- ENPP1 (ectonucleotide pyrophosphatase/phosphodiesterase 1)
- UBXN7 (UBX domain protein 7)
- OGT (O-linked N-acetylglucosamine (GlcNAc) transferase)
- DRC3 (dynein regulatory complex subunit 3)
- PMS1 (PMS1 homolog 1, mismatch repair system component)
- XPO1 (exportin 1)
- ORC5 (origin recognition complex subunit 5)
- GRIK5 (glutamate ionotropic receptor kainate type subunit 5)
- LBR (lamin B receptor)
- CLIP2 (CAP-Gly domain containing linker protein 2)
- TNFRSF17 (TNF receptor superfamily member 17)
- TLL1 (tolloid like 1)
- TAF4B (TATA-box binding protein associated factor 4b)
- PDE4DIP (phosphodiesterase 4D interacting protein)
- COL3A1 (collagen type III alpha 1 chain)
- KIF2A (kinesin family member 2A)
- ZYX (zyxin)
- APOBEC3B (apolipoprotein B mRNA editing enzyme catalytic subunit 3B)
- HARS2 (histidyl-tRNA synthetase 2, mitochondrial)
- TRAF2 (TNF receptor associated factor 2)
- MIR22HG (MIR22 host gene)
- INPP5E (inositol polyphosphate-5-phosphatase E)
- RBM34 (RNA binding motif protein 34)
- RENBP (renin binding protein)
- DENND5A (DENN domain containing 5A)
- CD14 (CD14 molecule)
- TAOK3 (TAO kinase 3)
- TAF1L (TATA-box binding protein associated factor 1 like)
- BCAT1 (branched chain amino acid transaminase 1)
- CD68 (CD68 molecule)
- TIA1 (TIA1 cytotoxic granule associated RNA binding protein)
- TYMP (thymidine phosphorylase)
- PHACTR4 (phosphatase and actin regulator 4)
- KAT2A (lysine acetyltransferase 2A)
- CALCR (calcitonin receptor)
- TTPA (alpha tocopherol transfer protein)
- PRPF4 (pre-mRNA splicing tri-snRNP complex factor PRPF4)
- MYL4 (myosin light chain 4)
- PMS2P3 (PMS1 homolog 2, mismatch repair system component pseudogene 3)
- GTF2H3 (general transcription factor IIH subunit 3)
- ECE2 (endothelin converting enzyme 2)
- GTF2F2 (general transcription factor IIF subunit 2)
- ATP6V0B (ATPase H+ transporting V0 subunit b)
- INPP5F (inositol polyphosphate-5-phosphatase F)
- HADH (hydroxyacyl-CoA dehydrogenase)
- PREPL (prolyl endopeptidase like)
- VDAC1 (voltage dependent anion channel 1)
- VASP (vasodilator stimulated phosphoprotein)
- EED (embryonic ectoderm development)
- SLC10A3 (solute carrier family 10 member 3)
- CA11 (carbonic anhydrase 11 (inactive))
- NAA10 (N-alpha-acetyltransferase 10, NatA catalytic subunit)
- NUMB (NUMB endocytic adaptor protein)
- HSPE1 (heat shock protein family E (Hsp10) member 1)
- SLC22A4 (solute carrier family 22 member 4)
- BST1 (bone marrow stromal cell antigen 1)
- TTC22 (tetratricopeptide repeat domain 22)
- PRKD1 (protein kinase D1)
- GABARAP (GABA type A receptor-associated protein)
- OVOL2 (ovo like zinc finger 2)
- ATF2 (activating transcription factor 2)
- LYST (lysosomal trafficking regulator)
- LEPR (leptin receptor)
- NME1-NME2 (NME1-NME2 readthrough)
- APLP2 (amyloid beta precursor like protein 2)
- VDAC1P2 (voltage dependent anion channel 1 pseudogene 2)
- GPR3 (G protein-coupled receptor 3)
- PGD (phosphogluconate dehydrogenase)
- HMGCS1 (3-hydroxy-3-methylglutaryl-CoA synthase 1)
- KAT6A (lysine acetyltransferase 6A)
- RARB (retinoic acid receptor beta)
- PEX6 (peroxisomal biogenesis factor 6)
- POLR2H (RNA polymerase II, I and III subunit H)
- NFKBIA (NFKB inhibitor alpha)
- INPP5A (inositol polyphosphate-5-phosphatase A)
- LUZP1 (leucine zipper protein 1)
- BRD8 (bromodomain containing 8)
- ATF6B (activating transcription factor 6 beta)
- CEP68 (centrosomal protein 68)
- ARSA (arylsulfatase A)
- TSPO (translocator protein)
- CRYZ (crystallin zeta)
- PRLR (prolactin receptor)
- CDK6 (cyclin dependent kinase 6)
- MED21 (mediator complex subunit 21)
- TBCE (tubulin folding cofactor E)
- VPS11 (VPS11 core subunit of CORVET and HOPS complexes)
- PTP4A2 (protein tyrosine phosphatase 4A2)
- CEBPE (CCAAT enhancer binding protein epsilon)
- TKT (transketolase)
- APPBP2 (amyloid beta precursor protein binding protein 2)
- ENSA (endosulfine alpha)
- GRAMD4 (GRAM domain containing 4)
- NPC2 (NPC intracellular cholesterol transporter 2)
- HOMER3 (homer scaffold protein 3)
- VAT1 (vesicle amine transport 1)
- TIAL1 (TIA1 cytotoxic granule associated RNA binding protein like 1)
- CORO2A (coronin 2A)
- STAU2 (staufen double-stranded RNA binding protein 2)
- DMXL2 (Dmx like 2)
- TPM2 (tropomyosin 2)
- DDHD2 (DDHD domain containing 2)
- PRKAR1B (protein kinase cAMP-dependent type I regulatory subunit beta)
- BTAF1 (B-TFIID TATA-box binding protein associated factor 1)
- TUG1 (taurine up-regulated 1)
- NACC2 (NACC family member 2)
- UCK2 (uridine-cytidine kinase 2)
- HNF4A (hepatocyte nuclear factor 4 alpha)
- ZNF271P (zinc finger protein 271, pseudogene)
- RRAD (RRAD, Ras related glycolysis inhibitor and calcium channel regulator)
- SLC9A7 (solute carrier family 9 member A7)
- ANP32E (acidic nuclear phosphoprotein 32 family member E)
- UBE2D1 (ubiquitin conjugating enzyme E2 D1)
- RAB32 (RAB32, member RAS oncogene family)
- HNRNPD (heterogeneous nuclear ribonucleoprotein D)
- WSB2 (WD repeat and SOCS box containing 2)
- STX11 (syntaxin 11)
- GNG12 (G protein subunit gamma 12)

Signature: Leukemia_Yagi03_135genes
Table S2. The 135 prognosis-associated probe sets (133 genes) and their expression in the 54 patients Probe set IDs  gene symbols  and gene names of the 135 prognosis-associated probe sets are shown. Their expression in the 54 patients are also shown.
